Disease: pheochromocytoma/paraganglioma syndrome 3
Species: Rattus norvegicus
Database: Rat Genome Database disease ontology annotations
Description: A paraganglioma characterized by the development of neuroendocrine tumors, usually in adulthood that has material_basis_in heterozygous mutation in the SDHC gene.
Identifier: DOID:0061218
Synonyms: extraadrenal pheochromocytoma and cervical paraganglioma; familial extraadrenal pheochromocytoma; familial glomus tumors 3; hereditary extraadrenal paragangliomas; Paragangliomas 3; PGL3
Parent terms: is a Hereditary Paraganglioma-Pheochromocytoma Syndromes
Evidence codes: ISO sequence orthology

Genes annotated directly (2):
- Sdhb (succinate dehydrogenase complex iron sulfur subunit B): ISO from ClinVar PMID:11404820; ISO from ClinVar PMID:31308404
- Sdhc (succinate dehydrogenase complex subunit C): ISO from CTD; ISO from OMIM; ISO from ClinVar PMID:11062460
